biotin biosynthetic process
Schizosaccharomyces pombe, Gene Ontology annotations

The chemical reactions and pathways resulting in the formation of biotin, cis-tetrahydro-2-oxothieno(3,4-d)imidazoline-4-valeric acid.

Identifier: GO:0009102
Synonyms: biotin anabolism; biotin biosynthesis; biotin formation; biotin synthesis; vitamin B7 biosynthesis; vitamin B7 biosynthetic process
Parent terms: is a biotin metabolic process; is a water-soluble vitamin biosynthetic process; is a sulfur compound biosynthetic process; is a monocarboxylic acid biosynthetic process
Aspect: biological process
Evidence codes: IBA biological aspect of ancestor; IEA electronic annotation; IGI genetic interaction

Genes annotated directly (1):
- bio2 (biotin synthase): involved in, IGI with SGD:S000003518 PMID:10525840; IEA; IBA
